HOOK3 (Homo sapiens): relations recorded in MSigDB transcription factor motif sets

HOOK3 has its expression controlled by LEF1; NRF1.